NONMMUG032279
Mus musculus, miEAA, NPInter mature

microRNAs (6):
mmu-miR-135a-5p, mmu-miR-135b-5p, mmu-miR-204-5p, mmu-miR-211-5p, mmu-miR-668-3p, mmu-miR-7670-3p
